Gene list: Iron Overload
Species: Homo sapiens
Database: Harmonizome dataset DisGeNET Gene-Disease Associations
Link: https://www.disgenet.org/browser/0/1/0/C0282193
Set type: disease
Association: gene-disease associations curated from genetic association studies
Measurement: genetic association by data aggregation from genome-wide association and other genetic association studies

Genes (235):
ABCB6, ABCB7, ACO1, ACVR1, ADAM17, ADIPOQ, AGT, AGTR1, AHR, AHSA1, AIMP2, AKT1, ALAS2, ALOX5, ALPP, APC, APLN, APOC3, APOE, APP, AQP4, ASRGL1, ATP2A2, ATRNL1, B2M,
BAX, BCL2, BCL2L1, BCS1L, BDH2, BDNF, BGLAP, BMP6, BMPR1A, BOLA2, CASP3, CASP8AP2, CASR, CAT, CBS, CCL18, CCL2, CCL27, CCL4, CCL4L1, CCL4L2, CD38, CD59, CD68, CDAN1,
CHIT1, CHMP2B, COL11A2, CP, CREB1, CRIPTO3, CRK, CRMP1, CRP, CTNNB1, CUL9, CXCL10, CXCL8, CYBB, CYBRD1, DAPK2, DDIT3, DECR1, DENR, DES, DGUOK, DMRT1, DNM1L, EIF3A, ENTPD1,
EPAS1, EPHB2, EPO, ERFE, F3, FANCC, FBXL5, FDXR, FOXO3, FTH1, FTL, FTMT, FXN, G6PD, GABPA, GDF11, GDF15, GGT1, GGTLC1, GLRX5, GNPAT, GPER1, GPI, GPT, GPX4,
GRAP2, GSTK1, GSTM1, GSTM2, HAMP, HAVCR1, HBA1, HBA2, HBB, HEPH, HFE, HHIPL2, HIF1A, HJV, HLA-A, HLA-B, HMOX1, HP, HPGDS, HPX, HTT, ICAM1, IL10, IL6, IREB2,
IRS1, ISCU, LCN2, LEP, LOC102724197, LRPAP1, MAPK1, MAPK14, MAPK8, MAPT, MCOLN1, MFF, MPO, MT-CO2, MTOR, MUC3A, MUC7, MYD88, NAT10, NCOA4, NEO1, NFE2L2, NGF, NMBR, NOD2,
NOX4, NPPB, NQO1, PAEP, PARP1, PCSK7, PDLIM3, PER2, PGF, PIEZO1, PIGA, PIK3CA, PIK3CB, PIK3CD, PIK3CG, PINK1, POLDIP2, PRB1, PRDX2, PRDX5, PREP, PRRX2, PTPN22, REN, REPS1,
RNF19A, ROS1, RPE, RUNX2, SCT, SEC23B, SERPINA1, SERPINB3, SESN2, SF3B1, SFXN1, SHBG, SIRT1, SLC11A1, SLC11A2, SLC17A5, SLC25A37, SLC25A38, SLC39A14, SLC40A1, SLCO6A1, SLPI, SMAD4, SMAD6, SMAD7,
SMAD9, SNCA, SOCS1, SOD2, SPNS2, SPP1, SPRR2A, STAB2, STAT3, STAT5A, STAT5B, SUCNR1, SYP, TBPL1, TBXAS1, TERF2, TF, TFR2, TFRC, TGFB1, TIMP3, TLR2, TLR4, TMPRSS6, TNF,
TP53, TP63, TRNT1, TRPV1, UGT1A1, UROD, USF2, UTRN, VEGFA, WDR45
